protein complex biogenesis
Homo sapiens, Harmonizome dataset GO Biological Process Annotations 2015

A cellular process that results in the biosynthesis of constituent macromolecules, assembly, and arrangement of constituent parts of a protein complex. Includes the synthesis of the constituent protein molecules, and those protein modifications that are involved in synthesis or assembly of the complex. (Gene Ontology, GO_0070271)

Link: http://amigo.geneontology.org/amigo/term/GO:0070271
Set type: biological process

Genes (25):
- NDUFS4 (NADH:ubiquinone oxidoreductase subunit S4)
- NDUFAF3 (NADH:ubiquinone oxidoreductase complex assembly factor 3)
- SDHAF1 (succinate dehydrogenase complex assembly factor 1)
- NDUFS7 (NADH:ubiquinone oxidoreductase core subunit S7)
- NDUFAF6 (NADH:ubiquinone oxidoreductase complex assembly factor 6)
- COX14 (cytochrome c oxidase assembly factor COX14)
- COA3 (cytochrome c oxidase assembly factor 3)
- NDUFAF4 (NADH:ubiquinone oxidoreductase complex assembly factor 4)
- NDUFAF5 (NADH:ubiquinone oxidoreductase complex assembly factor 5)
- NUBPL (NUBP iron-sulfur cluster assembly factor, mitochondrial)
- NDUFAF7 (NADH:ubiquinone oxidoreductase complex assembly factor 7)
- OXA1L (OXA1L mitochondrial inner membrane insertase)
- UQCC2 (ubiquinol-cytochrome c reductase complex assembly factor 2)
- SLC25A33 (solute carrier family 25 member 33)
- TTC19 (tetratricopeptide repeat domain 19)
- COA1 (cytochrome c oxidase assembly factor 1)
- UQCC1 (ubiquinol-cytochrome c reductase complex assembly factor 1)
- COX19 (cytochrome c oxidase assembly factor COX19)
- ACAD9 (acyl-CoA dehydrogenase family member 9)
- NDUFS8 (NADH:ubiquinone oxidoreductase core subunit S8)
- TIMM21 (translocase of inner mitochondrial membrane 21)
- TAFAZZIN (tafazzin, phospholipid-lysophospholipid transacylase)
- CHCHD5 (coiled-coil-helix-coiled-coil-helix domain containing 5)
- NDUFS5 (NADH:ubiquinone oxidoreductase subunit S5)
- BCS1L (BCS1 ubiquinol-cytochrome c reductase complex chaperone)
